Relations of Homo sapiens ASB4 in MSigDB transcription factor motif sets, through Pathway Commons

ASB4 has its expression controlled by ATP12A; FOXA1; GFI1; HNF1A; HOXA4; MEF2A; NR1H4; TAL1; TBP; TCF3; TCF4.